microRNA set: trachea development
Species: Homo sapiens
Database: miEAA, miRPathDB GO Biological process mature

microRNAs (13):
hsa-miR-550a-3p, hsa-miR-34c-5p, hsa-miR-130a-3p, hsa-miR-494-3p, hsa-miR-196b-5p, hsa-miR-200a-3p, hsa-miR-138-5p, hsa-miR-19a-3p, hsa-miR-9-3p, hsa-miR-34a-5p, hsa-miR-5003-5p, hsa-miR-101-3p, hsa-miR-34b-5p
